Disease: Complex partial seizures
Species: Homo sapiens
Database: DisGeNET, curated associations
UMLS: C0149958
Class: Disease or Syndrome

Associated genes (101):
- GAMT (guanidinoacetate N-methyltransferase): score 0.40; CTD; 1 papers
- TSC1 (TSC complex subunit 1): score 0.40; CTD; 1 papers
- TSC2 (TSC complex subunit 2): score 0.40; CTD; 2 papers
- HCN1 (hyperpolarization activated cyclic nucleotide gated potassium channel 1): score 0.40; CTD; 1 papers
- APOE (apolipoprotein E): score 0.32; CTD; 1 papers
- IL6 (interleukin 6): score 0.32; CTD; 1 papers
- ACHE (acetylcholinesterase (Yt blood group)): score 0.31; CTD; 2 papers
- ABCC2 (ATP binding cassette subfamily C member 2): score 0.31; CTD; 1 papers
- FAAH (fatty acid amide hydrolase): score 0.31; CTD; 1 papers
- ABAT (4-aminobutyrate aminotransferase): score 0.30; CTD; 1 papers
- ACAT1 (acetyl-CoA acetyltransferase 1): score 0.30; CTD; 1 papers
- ADCYAP1 (adenylate cyclase activating polypeptide 1): score 0.30; CTD; 1 papers
- ADORA2A (adenosine A2a receptor): score 0.30; CTD; 1 papers
- ADRA1B (adrenoceptor alpha 1B): score 0.30; CTD; 1 papers
- AGT (angiotensinogen): score 0.30; CTD; 1 papers
- ALAD (aminolevulinate dehydratase): score 0.30; CTD; 1 papers
- ALPL (alkaline phosphatase, biomineralization associated): score 0.30; CTD; 2 papers
- APEX1 (apurinic/apyrimidinic endodeoxyribonuclease 1): score 0.30; CTD; 1 papers
- ATP7A (ATPase copper transporting alpha): score 0.30; CTD; 1 papers
- BCHE (butyrylcholinesterase): score 0.30; CTD; 3 papers
- BDNF (brain derived neurotrophic factor): score 0.30; CTD; 3 papers
- CAT (catalase): score 0.30; CTD; 3 papers
- CCK (cholecystokinin): score 0.30; CTD; 1 papers
- CHAT (choline O-acetyltransferase): score 0.30; CTD; 1 papers
- CHRM1 (cholinergic receptor muscarinic 1): score 0.30; CTD; 5 papers
- CHRNA3 (cholinergic receptor nicotinic alpha 3 subunit): score 0.30; CTD; 1 papers
- CHRNA4 (cholinergic receptor nicotinic alpha 4 subunit): score 0.30; CTD; 2 papers
- CHRNA5 (cholinergic receptor nicotinic alpha 5 subunit): score 0.30; CTD; 2 papers
- CHRNA7 (cholinergic receptor nicotinic alpha 7 subunit): score 0.30; CTD; 5 papers
- CHRNB4 (cholinergic receptor nicotinic beta 4 subunit): score 0.30; CTD; 2 papers
- CLU (clusterin): score 0.30; CTD; 1 papers
- CNR1 (cannabinoid receptor 1): score 0.30; CTD; 1 papers
- CRH (corticotropin releasing hormone): score 0.30; CTD; 6 papers
- CYP11A1 (cytochrome P450 family 11 subfamily A member 1): score 0.30; CTD; 1 papers
- DRD1 (dopamine receptor D1): score 0.30; CTD; 2 papers
- DRD2 (dopamine receptor D2): score 0.30; CTD; 3 papers
- DRD3 (dopamine receptor D3): score 0.30; CTD; 1 papers
- FGF2 (fibroblast growth factor 2): score 0.30; CTD; 1 papers
- FOXG1 (forkhead box G1): score 0.30; CTD; 1 papers
- FOS (Fos proto-oncogene, AP-1 transcription factor subunit): score 0.30; CTD; 4 papers
- GABRA5 (gamma-aminobutyric acid type A receptor subunit alpha5): score 0.30; CTD; 1 papers
- GAD2 (glutamate decarboxylase 2): score 0.30; CTD; 2 papers
- GNB3 (G protein subunit beta 3): score 0.30; CTD; 1 papers
- GRIK1 (glutamate ionotropic receptor kainate type subunit 1): score 0.30; CTD; 1 papers
- HTR1A (5-hydroxytryptamine receptor 1A): score 0.30; CTD; 3 papers
- HTR1B (5-hydroxytryptamine receptor 1B): score 0.30; CTD; 1 papers
- IDH2 (isocitrate dehydrogenase (NADP(+)) 2): score 0.30; CTD; 1 papers
- IFNB1 (interferon beta 1): score 0.30; CTD; 1 papers
- IL1B (interleukin 1 beta): score 0.30; CTD; 1 papers
- IMPA1 (inositol monophosphatase 1): score 0.30; CTD; 1 papers
- INS (insulin): score 0.30; CTD; 2 papers
- KCNA2 (potassium voltage-gated channel subfamily A member 2): score 0.30; CTD; 1 papers
- KCNJ11 (potassium inwardly rectifying channel subfamily J member 11): score 0.30; CTD; 1 papers
- KCNQ2 (potassium voltage-gated channel subfamily Q member 2): score 0.30; CTD; 1 papers
- LEP (leptin): score 0.30; CTD; 1 papers
- LETM1 (leucine zipper and EF-hand containing transmembrane protein 1): score 0.30; CTD; 1 papers
- MECP2 (methyl-CpG binding protein 2): score 0.30; CTD; 1 papers
- MT3 (metallothionein 3): score 0.30; CTD; 1 papers
- NGF (nerve growth factor): score 0.30; CTD; 1 papers
- NGFR (nerve growth factor receptor): score 0.30; CTD; 1 papers
- NOS1 (nitric oxide synthase 1): score 0.30; CTD; 1 papers
- NOS2 (nitric oxide synthase 2): score 0.30; CTD; 1 papers
- NPY (neuropeptide Y): score 0.30; CTD; 3 papers
- OPRK1 (opioid receptor kappa 1): score 0.30; CTD; 2 papers
- OPRM1 (opioid receptor mu 1): score 0.30; CTD; 2 papers
- OXT (oxytocin/neurophysin I prepropeptide): score 0.30; CTD; 6 papers
- PAM (peptidylglycine alpha-amidating monooxygenase): score 0.30; CTD; 1 papers
- PDYN (prodynorphin): score 0.30; CTD; 1 papers
- POLG (DNA polymerase gamma, catalytic subunit): score 0.30; CTD; 2 papers
- POMC (proopiomelanocortin): score 0.30; CTD; 6 papers
- PRKCD (protein kinase C delta): score 0.30; CTD; 1 papers
- PTGS2 (prostaglandin-endoperoxide synthase 2): score 0.30; CTD; 1 papers
- PVALB (parvalbumin): score 0.30; CTD; 1 papers
- REST (RE1 silencing transcription factor): score 0.30; CTD; 1 papers
- SLC1A1 (solute carrier family 1 member 1): score 0.30; CTD; 1 papers
- SLC2A1 (solute carrier family 2 member 1): score 0.30; CTD; 3 papers
- SLC6A1 (solute carrier family 6 member 1): score 0.30; CTD; 1 papers
- SLC6A2 (solute carrier family 6 member 2): score 0.30; CTD; 1 papers
- SLC8A1 (solute carrier family 8 member A1): score 0.30; CTD; 1 papers
- SLC8A3 (solute carrier family 8 member A3): score 0.30; CTD; 1 papers
- SOD2 (superoxide dismutase 2): score 0.30; CTD; 1 papers
- SST (somatostatin): score 0.30; CTD; 3 papers
- SSTR2 (somatostatin receptor 2): score 0.30; CTD; 1 papers
- CDKL5 (cyclin dependent kinase like 5): score 0.30; CTD; 1 papers
- SYN2 (synapsin II): score 0.30; CTD; 1 papers
- TBCD (tubulin folding cofactor D): score 0.30; CTD; 1 papers
- TCF4 (transcription factor 4): score 0.30; CTD; 1 papers
- TRH (thyrotropin releasing hormone): score 0.30; CTD; 2 papers
- SLC30A1 (solute carrier family 30 member 1): score 0.30; CTD; 1 papers
- MPDZ (multiple PDZ domain crumbs cell polarity complex component): score 0.30; CTD; 1 papers
- NRP2 (neuropilin 2): score 0.30; CTD; 1 papers
- SIGMAR1 (sigma receptor chaperone 1): score 0.30; CTD; 1 papers
- PNKP (polynucleotide kinase 3'-phosphatase): score 0.30; CTD; 1 papers
- GHRL (ghrelin and obestatin prepropeptide): score 0.30; CTD; 1 papers
- RBFOX1 (RNA binding fox-1 homolog 1): score 0.30; CTD; 1 papers
- CNNM2 (cyclin and CBS domain divalent metal cation transport mediator 2): score 0.30; CTD; 1 papers
- PLPPR1 (phospholipid phosphatase related 1): score 0.30; CTD; 1 papers
- SLC17A7 (solute carrier family 17 member 7): score 0.30; CTD; 1 papers
- SLC12A5 (solute carrier family 12 member 5): score 0.30; CTD; 1 papers
- MIB1 (MIB E3 ubiquitin protein ligase 1): score 0.30; CTD; 1 papers
- PIGM (phosphatidylinositol glycan anchor biosynthesis class M): score 0.30; CTD; 1 papers
